Organism: Schizosaccharomyces pombe
Source: PomBase single-locus phenotype annotations (part 2 of 3)

Genes whose perturbation gives this phenotype, continued:
- lys2: lys2delta (deletion, cell growth assay) PMID:37787768
- lys4: lys4delta (deletion, cell growth assay) PMID:37787768
- maa1 (aspartate aminotransferase Maa1): maa1delta (deletion, cell growth assay) PMID:37787768
- mag1: mag1delta (deletion, cell growth assay) PMID:37787768
- mak1: mak1delta (deletion, cell growth assay) PMID:37787768
- mak3: mak3delta (deletion, cell growth assay) PMID:37787768
- mal3: mal3delta (deletion, cell growth assay) PMID:37787768
- map3: map3delta (deletion, cell growth assay) PMID:37787768
- mbf1: mbf1delta (deletion, cell growth assay) PMID:37787768
- mbx1: mbx1delta (deletion, cell growth assay) PMID:37787768
- mbx2: mbx2delta (deletion, cell growth assay) PMID:37787768
- mce1: mce1delta (deletion, cell growth assay) PMID:37787768
- mcp4: mcp4delta (deletion, cell growth assay) PMID:37787768
- mcp6: mcp6delta (deletion, cell growth assay) PMID:37787768
- mcs4: mcs4delta (deletion, cell growth assay) PMID:37787768
- mde4: mde4delta (deletion, cell growth assay) PMID:37787768
- mde7: mde7delta (deletion, cell growth assay) PMID:37787768
- mdm31: mdm31delta (deletion, cell growth assay) PMID:37787768
- med13: med13delta (deletion, cell growth assay) PMID:37787768
- med18: med18delta (deletion, cell growth assay) PMID:37787768
- med20: med20delta (deletion, cell growth assay) PMID:37787768
- med6: med6delta (deletion, cell growth assay) PMID:37787768
- mep33: mep33delta (deletion, cell growth assay) PMID:37787768
- met1: met1delta (deletion, cell growth assay) PMID:37787768
- met10: met10delta (deletion, cell growth assay) PMID:37787768
- met11: met11delta (deletion, cell growth assay) PMID:37787768
- met16: met16delta (deletion, cell growth assay) PMID:37787768
- met3 (cystathionine gamma-synthase): met3delta (deletion, cell growth assay) PMID:37787768
- met6: met6delta (deletion, cell growth assay) PMID:37787768
- met8: met8delta (deletion, cell growth assay) PMID:37787768
- meu10: meu10delta (deletion, cell growth assay) PMID:37787768
- meu22: meu22delta (deletion, cell growth assay) PMID:37787768
- meu26: meu26delta (deletion, cell growth assay) PMID:37787768
- meu29: meu29delta (deletion, cell growth assay) PMID:37787768
- meu43: meu43delta (deletion, cell growth assay) PMID:37787768
- mex67: mex67delta (deletion, cell growth assay) PMID:37787768
- mga2: mga2delta (deletion, cell growth assay) PMID:37787768
- mgr2: mgr2delta (deletion, cell growth assay) PMID:37787768
- mhf1: mhf1delta (deletion, cell growth assay) PMID:37787768
- mhf2: mhf2delta (deletion, cell growth assay) PMID:37787768
- mid1: mid1delta (deletion, cell growth assay) PMID:37787768
- mid2 (septin ring organizing protein): mid2delta (deletion, cell growth assay) PMID:37787768
- mim1: mim1delta (deletion, cell growth assay) PMID:37787768
- min8: min8delta (deletion, cell growth assay) PMID:37787768
- mit1: mit1delta (deletion, cell growth assay) PMID:37787768
- mix17: mix17delta (deletion, cell growth assay) PMID:37787768
- mix23: mix23delta (deletion, cell growth assay) PMID:34984977; mix23delta (deletion, cell growth assay) PMID:37787768
- miy1: miy1delta (deletion, cell growth assay) PMID:37787768
- mkt1: mkt1delta (deletion, cell growth assay) PMID:37787768
- mlo1: mlo1delta (deletion, cell growth assay) PMID:37787768
- mmb1: mmb1delta (deletion, cell growth assay) PMID:37787768
- mmd1: mmd1delta (deletion, cell growth assay) PMID:37787768
- mme1: mme1delta (deletion, cell growth assay) PMID:37787768
- mmp1: mmp1delta (deletion, cell growth assay) PMID:37787768
- mmp2 (endopeptidase catalytic subunit): mmp2delta (deletion, cell growth assay) PMID:37787768
- mms1: mms1delta (deletion, cell growth assay) PMID:37787768
- mns1: mns1delta (deletion, cell growth assay) PMID:37787768
- moc3 (DNA-binding transcription factor Moc3): moc3delta (deletion, cell growth assay) PMID:37787768
- mod5: mod5delta (deletion, cell growth assay) PMID:37787768
- moe1: moe1delta (deletion, cell growth assay) PMID:34984977
- mot2: mot2delta (deletion, cell growth assay) PMID:37787768
- mpa1: mpa1delta (deletion, cell growth assay) PMID:37787768
- mpc2: mpc2delta (deletion, cell growth assay) PMID:37787768
- mpr1: mpr1delta (deletion, cell growth assay) PMID:37787768
- mrc1: mrc1delta (deletion, cell viability assay) PMID:34984977
- mre11: mre11delta (deletion, cell growth assay) PMID:37787768
- mrf1: mrf1delta (deletion, cell growth assay) PMID:37787768
- mrpl1: mrpl1delta (deletion, cell growth assay) PMID:34984977; mrpl1delta (deletion, cell growth assay) PMID:37787768
- mrpl39: mrpl39delta (deletion, cell viability assay) PMID:34984977
- mrpl50: mrpl50delta (deletion, cell growth assay) PMID:37787768
- mrs2: mrs2delta (deletion, cell growth assay) PMID:37787768
- msh3: msh3delta (deletion, cell viability assay) PMID:34984977
- msh6: msh6delta (deletion, cell growth assay) PMID:37787768
- mss1: mss1delta (deletion, cell growth assay) PMID:37787768
- mss116: mss116delta (deletion, cell growth assay) PMID:37787768
- mtd1: mtd1delta (deletion, cell growth assay) PMID:37787768
- mtf2: mtf2delta (deletion, cell growth assay) PMID:37787768
- mtg1: mtg1delta (deletion, cell viability assay) PMID:34984977
- mti2: mti2delta (deletion, cell growth assay) PMID:37787768
- mtl16 (methyltransferase Mtl16): mtl16delta (deletion, cell growth assay) PMID:37787768
- mtl2: mtl2delta (deletion, cell growth assay) PMID:37787768; mtl2delta (deletion, cell growth assay) PMID:23907979
- mto1: mto1delta (deletion, cell growth assay) PMID:37787768
- mtq2: mtq2delta (deletion, cell growth assay) PMID:37787768
- mtx1: mtx1delta (deletion, cell growth assay) PMID:37787768
- mub1: mub1delta (deletion, cell growth assay) PMID:37787768
- mud1: mud1delta (deletion, cell growth assay) PMID:37787768
- mug111: mug111delta (deletion, cell growth assay) PMID:37787768
- mug112: mug112delta (deletion, cell growth assay) PMID:37787768
- mug113: mug113delta (deletion, cell growth assay) PMID:37787768
- mug121: mug121delta (deletion, cell growth assay) PMID:37787768
- mug132: mug132delta (deletion, cell growth assay) PMID:37787768
- mug143: mug143delta (deletion, cell growth assay) PMID:37787768
- mug147: mug147delta (deletion, cell growth assay) PMID:37787768
- mug15: mug15delta (deletion, cell growth assay) PMID:37787768
- mug150: mug150delta (deletion, cell growth assay) PMID:37787768
- mug151: mug151delta (deletion, cell viability assay) PMID:34984977
- mug161: mug161delta (deletion, cell growth assay) PMID:34984977
- mug163: mug163delta (deletion, cell growth assay) PMID:37787768
- mug166: mug166delta (deletion, cell growth assay) PMID:37787768
- mug20: mug20delta (deletion, cell growth assay) PMID:37787768
- mug30: mug30delta (deletion, cell growth assay) PMID:37787768
- mug37: mug37delta (deletion, cell growth assay) PMID:37787768
- mug5: mug5delta (deletion, cell growth assay) PMID:37787768
- mug70: mug70delta (deletion, cell growth assay) PMID:37787768
- mug72: mug72delta (deletion, cell growth assay) PMID:37787768
- mug73: mug73delta (deletion, cell growth assay) PMID:37787768
- mug95: mug95delta (deletion, cell growth assay) PMID:37787768
- muk1: muk1delta (deletion, cell growth assay) PMID:37787768
- mus7: mus7delta (deletion, cell growth assay) PMID:37787768
- myo1: myo1delta (deletion, cell growth assay) PMID:37787768
- myp2: myp2delta (deletion, cell growth assay) PMID:37787768
- naa20: naa20delta (deletion, cell growth assay) PMID:37787768
- nab2: nab2delta (deletion, cell growth assay) PMID:37787768
- nat2: nat2delta (deletion, cell growth assay) PMID:37787768
- nbs1 (Mre11 complex BRCT domain subunit Nbs1): nbs1delta (deletion, cell growth assay) PMID:37787768
- nca2: nca2delta (deletion, cell growth assay) PMID:37787768
- nce101: nce101delta (deletion, cell growth assay) PMID:37787768
- nce103: nce103delta (deletion, cell growth assay) PMID:37787768
- ncRNA.1343: ncRNA-1343delta (deletion, cell growth assay) PMID:34984977
- ndi1: ndi1delta (deletion, cell growth assay) PMID:37787768
- ndk1: ndk1delta (deletion, cell growth assay) PMID:37787768
- nem1: nem1delta (deletion, cell growth assay) PMID:37787768
- nem2 (protein phosphatase regulator Nem2): nem2delta (deletion, cell growth assay) PMID:37787768
- nep1: nep1delta (deletion, cell growth assay) PMID:37787768
- new14: new14delta (deletion, cell growth assay) PMID:37787768
- new20: new20delta (deletion, cell growth assay) PMID:37787768
- new25 (protein new25): new25delta (deletion, cell growth assay) PMID:37787768
- nfs1: nfs1delta (deletion, cell growth assay) PMID:37787768
- ngg1: ngg1delta (deletion, cell growth assay) PMID:37787768
- nhp6: nhp6delta (deletion, cell growth assay) PMID:37787768
- nif1: nif1delta (deletion, cell growth assay) PMID:37787768
- nmd5: nmd5delta (deletion, cell growth assay) PMID:37787768
- nmt1: nmt1delta (deletion, cell growth assay) PMID:37787768
- nod1: nod1delta (deletion, cell growth assay) PMID:37787768
- nog2: nog2delta (deletion, cell growth assay) PMID:37787768
- nop16: nop16delta (deletion, cell growth assay) PMID:37787768
- nop52: nop52delta (deletion, cell growth assay) PMID:37787768
- not11: not11delta (deletion, cell growth assay) PMID:37787768
- npp106: npp106delta (deletion, cell growth assay) PMID:37787768
- npr2: npr2delta (deletion, cell growth assay) PMID:37787768
- nrm1: nrm1delta (deletion, cell growth assay) PMID:37787768
- nsk1: nsk1delta (deletion, cell growth assay) PMID:37787768
- nst1: nst1delta (deletion, cell growth assay) PMID:37787768
- nth1: nth1delta (deletion, cell growth assay) PMID:37787768
- ntp1: ntp1delta (deletion, cell growth assay) PMID:37787768
- nts1: nts1delta (deletion, cell growth assay) PMID:37787768
- nup124: nup124delta (deletion, cell growth assay) PMID:37787768
- nup132: nup132delta (deletion, cell growth assay) PMID:37787768
- nup37: nup37delta (deletion, cell growth assay) PMID:37787768
- nup60: nup60delta (deletion, cell growth assay) PMID:37787768
- nus1: nus1delta (deletion, cell growth assay) PMID:37787768
- nvj2 (uncharacterized protein): nvj2delta (deletion, cell growth assay) PMID:37787768
- nxt1: nxt1delta (deletion, cell growth assay) PMID:37787768
- nxt3 (ubiquitin protease cofactor Nxt3): nxt3delta (deletion, cell growth assay) PMID:37787768
- oca8: oca8delta (deletion, cell growth assay) PMID:37787768
- oct1: oct1delta (deletion, cell growth assay) PMID:37787768
- ofd2: ofd2delta (deletion, cell growth assay) PMID:37787768
- oga1: oga1delta (deletion, cell viability assay) PMID:34984977; oga1delta (deletion, cell growth assay) PMID:37787768
- ogm1: ogm1delta (deletion, cell growth assay) PMID:37787768
- ogm4: ogm4delta (deletion, cell growth assay) PMID:37787768
- omh3: omh3delta (deletion, cell growth assay) PMID:37787768
- omh6: omh6delta (deletion, cell growth assay) PMID:37787768
- opt3: opt3delta (deletion, cell growth assay) PMID:37787768
- opy1: opy1delta (deletion, cell growth assay) PMID:37787768
- osh41: osh41delta (deletion, cell growth assay) PMID:37787768
- otg2 (alpha-1,3-galactosyltransferase Otg2): otg2delta (deletion, cell growth assay) PMID:37787768
- otg3: otg3delta (deletion, cell growth assay) PMID:37787768
- otu2: otu2delta (deletion, cell growth assay) PMID:37787768
- oxa101: oxa101delta (deletion, cell growth assay) PMID:37787768
- pabp: pabpdelta (deletion, cell growth assay) PMID:37787768
- pal1: pal1delta (deletion, cell growth assay) PMID:37787768
- pan1: pan1delta (deletion, cell growth assay) PMID:37787768
- pan3: pan3delta (deletion, cell growth assay) PMID:37787768
- pap1: pap1delta (deletion, cell growth assay) PMID:37787768
- par1: par1delta (deletion, cell growth assay) PMID:34984977
- pas1: pas1delta (deletion, cell growth assay) PMID:37787768
- pas4: pas4delta (deletion, cell growth assay) PMID:37787768
- pat10: pat10delta (deletion, cell growth assay) PMID:37787768
- pbi2: pbi2delta (deletion, cell growth assay) PMID:37787768
- pby1: pby1delta (deletion, cell growth assay) PMID:37787768
- pca1: pca1delta (deletion, cell growth assay) PMID:37787768
- pcc1: pcc1delta (deletion, cell growth assay) PMID:37787768
- pcf1 (histone H3-H4 chaperone, CAF assembly factor (CAF-1) complex subunit A Pcf1): pcf1delta (deletion, cell growth assay) PMID:37787768
- pck1: pck1delta (deletion, cell growth assay) PMID:37787768
- pck2 (protein kinase C Pck2): pck2delta (deletion, cell growth assay) PMID:37787768
- pdb1: pdb1delta (deletion, cell growth assay) PMID:34984977
- pdc2: pdc2delta (deletion, cell growth assay) PMID:37787768
- pdc201: pdc201delta (deletion, cell growth assay) PMID:37787768
- pdf1: pdf1-D245A (amino_acid_mutation, Not assayed or wild type, cell growth assay) PMID:15075260; pdf1-S125A (amino_acid_mutation, Not assayed or wild type, cell growth assay) PMID:15075260
- pdi5: pdi5delta (deletion, cell growth assay) PMID:37787768
- pdk1: pdk1delta (deletion, cell growth assay) PMID:37787768
- pdr16: pdr16delta (deletion, cell growth assay) PMID:37787768
- pdt1: pdt1delta (deletion, cell growth assay) PMID:37787768
- pef1: pef1delta (deletion, cell growth assay) PMID:34984977; pef1delta (deletion, cell growth assay) PMID:37787768
- pek1: pek1delta (deletion, cell viability assay) PMID:34984977
- pep3: pep3delta (deletion, cell growth assay) PMID:37787768
- pep7: pep7delta (deletion, cell growth assay) PMID:37787768
- pet1: pet1delta (deletion, cell growth assay) PMID:37787768
- pet117: pet117delta (deletion, cell growth assay) PMID:37787768
- pet801: pet801delta (deletion, cell growth assay) PMID:37787768
- pex1: pex1delta (deletion, cell growth assay) PMID:37787768
- pex12: pex12delta (deletion, cell growth assay) PMID:37787768
- pex13: pex13delta (deletion, cell growth assay) PMID:37787768
- pex14: pex14delta (deletion, cell growth assay) PMID:37787768
- pex19 (protein Pex19): pex19delta (deletion, cell growth assay) PMID:37787768
- pex3: pex3delta (deletion, cell growth assay) PMID:37787768
- pex5: pex5delta (deletion, cell growth assay) PMID:37787768
- pex6: pex6delta (deletion, cell growth assay) PMID:37787768
- pex8: pex8delta (deletion, cell growth assay) PMID:37787768
- pfa5: pfa5delta (deletion, cell growth assay) PMID:37787768
- pfd4: pfd4delta (deletion, cell growth assay) PMID:37787768
- pfd5: pfd5delta (deletion, cell growth assay) PMID:37787768
- pfd6: pfd6delta (deletion, cell growth assay) PMID:37787768
- pfl3: pfl3delta (deletion, cell growth assay) PMID:37787768
- pfl8: pfl8delta (deletion, cell growth assay) PMID:37787768
- pgl1: pgl1delta (deletion, cell growth assay) PMID:37787768
- pha2: pha2delta (deletion, cell growth assay) PMID:37787768
- pho2: pho2delta (deletion, cell growth assay) PMID:37787768
- php2: php2delta (deletion, cell growth assay) PMID:34984977
- php3: php3delta (deletion, cell growth assay) PMID:37787768
- php5: php5delta (deletion, cell growth assay) PMID:37787768
- pht1 (histone H2A.Z-like protein Pht1): pht1delta (deletion, cell growth assay) PMID:34984977; pht1delta (deletion, cell viability assay) PMID:34984977; pht1delta (deletion, cell growth assay) PMID:37787768
- pik3: pik3::ura4 (disruption, Not assayed or wild type, cell growth assay) PMID:7772832; pik3delta (deletion, cell growth assay) PMID:37787768
- pit1: pit1delta (deletion, cell growth assay) PMID:37787768
- pka1: pka1delta (deletion, cell growth assay) PMID:34984977; pka1delta (deletion, cell growth assay) PMID:37787768
- plb1: plb1delta (deletion, cell growth assay) PMID:34984977; plb1delta (deletion, cell growth assay) PMID:37787768
- plb2: plb2delta (deletion, cell growth assay) PMID:37787768
- plc1: plc1delta (deletion, cell growth assay) PMID:37787768
- plh1: plh1delta (deletion, cell growth assay) PMID:37787768
- pls1: pls1delta (deletion, cell growth assay) PMID:37787768
- plt1: plt1delta (deletion, cell growth assay) PMID:37787768
- pma2: pma2delta (deletion, cell growth assay) PMID:37787768
- pmp1: pmp1delta (deletion, cell growth assay) PMID:37787768
- pmt1 (DNA methyltransferase): pmt1delta (deletion, cell growth assay) PMID:37787768
- pmt3: pmt3delta (deletion, cell growth assay) PMID:37787768
- pnc1: pnc1delta (deletion, cell viability assay) PMID:34984977
- png1: png1delta (deletion, cell growth assay) PMID:37787768
- png2: png2delta (deletion, cell growth assay) PMID:37787768
- pnk1: pnk1delta (deletion, cell growth assay) PMID:37787768
- pof12: pof12delta (deletion, cell growth assay) PMID:37787768
- pof13: pof13delta (deletion, cell growth assay) PMID:37787768
- pof14: pof14delta (deletion, cell growth assay) PMID:37787768
- pof15: pof15delta (deletion, cell growth assay) PMID:37787768
- pof3: pof3delta (deletion, cell growth assay) PMID:37787768
- pof7: pof7delta (deletion, cell growth assay) PMID:37787768
- pog1: pog1delta (deletion, cell growth assay) PMID:37787768
- pom1: pom1delta (deletion, cell growth assay) PMID:37787768
- pom34: pom34delta (deletion, cell growth assay) PMID:37787768
- pos1: pos1delta (deletion, cell growth assay) PMID:37787768
- pos5: pos5delta (deletion, cell growth assay) PMID:37787768
- poz1: poz1delta (deletion, cell growth assay) PMID:37787768
- ppa2: ppa2delta (deletion, cell growth assay) PMID:37787768
- ppk13: ppk13delta (deletion, cell growth assay) PMID:37787768
- ppk14: ppk14delta (deletion, cell growth assay) PMID:37787768
- ppk16: ppk16delta (deletion, cell growth assay) PMID:37787768
- ppk22 (serine/threonine protein kinase Ppk22): ppk22delta (deletion, cell growth assay) PMID:37787768
- ppk26: pan302delta (deletion, cell growth assay) PMID:37787768
- ppk32: ppk32delta (deletion, cell growth assay) PMID:37787768
- ppk6: ppk6delta (deletion, cell growth assay) PMID:37787768
- ppk9: ppk9delta (deletion, cell growth assay) PMID:37787768
- ppm1: ppm1delta (deletion, cell growth assay) PMID:37787768
- ppr1: ppr1delta (deletion, cell growth assay) PMID:37787768
- ppr10: ppr10delta (deletion, cell growth assay) PMID:37787768
- ppr2: ppr2delta (deletion, cell growth assay) PMID:37787768
- ppr3: ppr3delta (deletion, cell growth assay) PMID:37787768
- ppr4: ppr4delta (deletion, cell viability assay) PMID:34984977; ppr4delta (deletion, cell growth assay) PMID:37787768
- ppr5: ppr5delta (deletion, cell growth assay) PMID:37787768
- ppr7 (PPR repeat-containing protein Ppr7): ppr7delta (deletion, cell growth assay) PMID:37787768
- ppr8: ppr8delta (deletion, cell growth assay) PMID:37787768
- pqr1: pqr1delta (deletion, cell growth assay) PMID:37787768
- pre6: pre6delta (deletion, cell growth assay) PMID:37787768
- pre9: pre9delta (deletion, cell growth assay) PMID:37787768
- prf1: prf1delta (deletion, cell growth assay) PMID:37787768
- prl65: prl65delta (deletion, cell growth assay) PMID:37787768
- pro1: pro1delta (deletion, cell growth assay) PMID:37787768
- pro2: pro2delta (deletion, cell growth assay) PMID:37787768
- prt1: prt1delta (deletion, cell growth assay) PMID:37787768
- prz1: prz1delta (deletion, cell growth assay) PMID:37787768
- psd1: psd1delta (deletion, cell growth assay) PMID:37787768
- psg2: psg2delta (deletion, cell growth assay) PMID:37787768
- psp3: psp3delta (deletion, cell growth assay) PMID:37787768
- psy2: psy2delta (deletion, cell growth assay) PMID:37787768
- ptc1: ptc1delta (deletion, cell growth assay) PMID:37787768
- ptc3: ptc3delta (deletion, cell growth assay) PMID:37787768
- ptc4: ptc4delta (deletion, cell growth assay) PMID:37787768
- ptf2: ptf2delta (deletion, cell growth assay) PMID:37787768
- pth3: pth3delta (deletion, cell growth assay) PMID:37787768
- ptl3 (triacylglycerol lipase): ptl3delta (deletion, cell growth assay) PMID:37787768
- ptp4: ptp4delta (deletion, cell growth assay) PMID:37787768
- pub1: pub1delta (deletion, cell growth assay) PMID:37787768
- puf1: puf1delta (deletion, cell growth assay) PMID:37787768
- puf6: puf6delta (deletion, cell growth assay) PMID:37787768
- pus7: pus7delta (deletion, cell growth assay) PMID:37787768
- pvg2: pvg2delta (deletion, cell growth assay) PMID:37787768
- pvg3: pvg3delta (deletion, cell growth assay) PMID:37787768
- pvg5: pvg5delta (deletion, cell growth assay) PMID:37787768
- pxr1: pxr1delta (deletion, cell growth assay) PMID:37787768
- pyp1: pyp1delta (deletion, cell growth assay) PMID:34984977; pyp1delta (deletion, cell viability assay) PMID:34984977
- qcr2: qcr2delta (deletion, cell growth assay) PMID:37787768
- qcr8: qcr8delta (deletion, cell growth assay) PMID:37787768
- qcr9: qcr9delta (deletion, cell growth assay) PMID:37787768
- rad1 (checkpoint clamp complex protein Rad1): rad1delta (deletion, cell growth assay) PMID:37787768
- rad16: rad16delta (deletion, cell growth assay) PMID:37787768
- rad24: rad24delta (deletion, cell growth assay) PMID:37787768
- rad26: rad26delta (deletion, cell growth assay) PMID:37787768
- rad31: rad31delta (deletion, cell growth assay) PMID:37787768
- rad50: rad50delta (deletion, cell growth assay) PMID:37787768
- rad51: rad51delta (deletion, cell growth assay) PMID:37787768
- rad52: rad52delta (deletion, cell growth assay) PMID:37787768
- rad55 (DNA recombination mediator, RecA family ATPase Rad55/Rhp55): rad55delta (deletion, cell growth assay) PMID:37787768
- rad57: rad57delta (deletion, cell growth assay) PMID:37787768
- rad9: rad9delta (deletion, cell growth assay) PMID:37787768
- raf1 (CLRC ubiquitin ligase complex WD repeat subunit Raf1/Dos1): raf1delta (deletion, cell growth assay) PMID:37787768
- rap1: rap1delta (deletion, cell growth assay) PMID:37787768
- rav1: rav1delta (deletion, cell growth assay) PMID:37787768
- rav2 (RAVE complex subunit Rav2): rav2delta (deletion, cell growth assay) PMID:37787768
- rax2 (cell polarity factor Rax2): rax2delta (deletion, cell growth assay) PMID:37787768
- rbd2: rbd2delta (deletion, cell growth assay) PMID:37787768
- rcf2: rcf2delta (deletion, cell growth assay) PMID:37787768
- rcm1: rcm1delta (deletion, cell growth assay) PMID:37787768
- rcn1: rcn1delta (deletion, cell growth assay) PMID:37787768
- rdl2 (thiosulfate sulfurtransferase Rdl2): rdl2delta (deletion, cell viability assay) PMID:34984977
- rdp1: rdp1delta (deletion, cell growth assay) PMID:37787768
- red1: red1delta (deletion, cell growth assay) PMID:37787768
- reg1: reg1delta (deletion, cell growth assay) PMID:37787768
- rei1: rei1delta (deletion, cell growth assay) PMID:37787768
- rep2: rep2delta (deletion, cell growth assay) PMID:37787768
- res2 (MBF transcription factor complex subunit Res2): res2delta (deletion, cell growth assay) PMID:37787768
- rev1: rev1delta (deletion, cell growth assay) PMID:37787768
- rex1: rex1delta (deletion, cell growth assay) PMID:37787768
- rga2 (putative Rho-type GTPase-activating protein Rga2): rga2delta (deletion, cell growth assay) PMID:37787768
- rga4: rga4delta (deletion, cell growth assay) PMID:37787768
- rga7: rga7delta (deletion, cell growth assay) PMID:37787768
- rga8: rga8delta (deletion, cell growth assay) PMID:37787768
- rgf1: rgf1delta (deletion, cell growth assay) PMID:37787768
- rgp1: rgp1delta (deletion, cell growth assay) PMID:37787768
- rhn1: rhn1delta (deletion, cell growth assay) PMID:37787768
- rho2: rho2delta (deletion, cell viability assay) PMID:34984977
- rho5: rho5delta (deletion, cell growth assay) PMID:37787768
- rhp14: rhp14delta (deletion, cell growth assay) PMID:37787768
- rhp18: rhp18delta (deletion, cell growth assay) PMID:37787768
- rhp23: rhp23delta (deletion, cell growth assay) PMID:37787768
- rhp41: rhp41delta (deletion, cell growth assay) PMID:37787768
- rhp7: rhp7delta (deletion, cell growth assay) PMID:37787768
- ric1: ric1delta (deletion, cell growth assay) PMID:37787768
- rik1 (CLRC ubiquitin ligase complex WD repeat protein Rik1): rik1delta (deletion, cell growth assay) PMID:37787768
- rlc1: rlc1delta (deletion, cell growth assay) PMID:37787768
- rlp1: rlp1delta (deletion, cell growth assay) PMID:37787768
- rmn1: rmn1delta (deletion, cell growth assay) PMID:37787768
- rnf170: rnf170delta (deletion, cell growth assay) PMID:37787768
- rng8: rng8delta (deletion, cell growth assay) PMID:37787768
- rnh1: rnh1delta (deletion, cell growth assay) PMID:37787768
- rnh203: rnh203delta (deletion, cell growth assay) PMID:37787768
- rod1 (arrestin/PY protein 1): rod1delta (deletion, cell growth assay) PMID:37787768
- rok1: rok1delta (deletion, cell growth assay) PMID:37787768
- rox3 (mediator complex subunit Med19): rox3delta (deletion, cell growth assay) PMID:37787768
- rpa34: rpa34delta (deletion, cell growth assay) PMID:37787768
- rpl1001: rpl1001delta (deletion, cell growth assay) PMID:37787768
- rpl1002: rpl1002delta (deletion, cell growth assay) PMID:37787768
- rpl102: rpl102delta (deletion, cell growth assay) PMID:37787768
- rpl1101: rpl1101delta (deletion, cell growth assay) PMID:37787768
- rpl1102: rpl1102delta (deletion, cell growth assay) PMID:37787768
- rpl1201: rpl1201delta (deletion, cell growth assay) PMID:37787768
- rpl15: rpl15delta (deletion, cell growth assay) PMID:37787768
- rpl1502: rpl1502delta (deletion, cell growth assay) PMID:37787768
- rpl1601 (60S ribosomal protein uL13): rpl1601delta (deletion, cell growth assay) PMID:37787768
- rpl1602: rpl1602delta (deletion, cell growth assay) PMID:37787768
- rpl1701: rpl1701delta (deletion, cell growth assay) PMID:37787768
- rpl1801: rpl1801delta (deletion, cell growth assay) PMID:37787768
- rpl2002: rpl2002delta (deletion, cell growth assay) PMID:37787768
- rpl2102: rpl2102delta (deletion, cell growth assay) PMID:37787768
- rpl2301: rpl2301delta (deletion, cell growth assay) PMID:37787768
- rpl2401: rpl2401delta (deletion, cell growth assay) PMID:37787768
- rpl2402 (60S ribosomal protein eL24): rpl2402delta (deletion, cell growth assay) PMID:37787768
- rpl2702 (60S ribosomal protein eL27): rpl2702delta (deletion, cell growth assay) PMID:37787768
- rpl2801: rpl2801delta (deletion, cell growth assay) PMID:37787768
- rpl2802 (60S ribosomal protein uL15): rpl2802delta (deletion, cell growth assay) PMID:37787768
- rpl3202: rpl3202delta (deletion, cell growth assay) PMID:37787768
- rpl3601: rpl3601delta (deletion, cell growth assay) PMID:37787768
- rpl3602: rpl3602delta (deletion, cell growth assay) PMID:37787768
- rpl3702: rpl3702delta (deletion, cell growth assay) PMID:37787768
- rpl3703: rpl3703delta (deletion, cell growth assay) PMID:37787768
- rpl3801: rpl3801delta (deletion, cell growth assay) PMID:37787768
- rpl39: rpl39delta (deletion, cell growth assay) PMID:37787768
- rpl401: rpl401delta (deletion, cell growth assay) PMID:37787768
- rpl4301: rpl4301delta (deletion, cell growth assay) PMID:37787768
- rpl4302: rpl4302delta (deletion, cell growth assay) PMID:37787768
- rpl501: rpl501delta (deletion, cell growth assay) PMID:37787768
- rpl502: rpl502delta (deletion, cell growth assay) PMID:37787768
- rpl6: rpl6delta (deletion, cell growth assay) PMID:37787768
- rpl702: rpl702delta (deletion, cell growth assay) PMID:37787768
- rpl801: rpl801delta (deletion, cell growth assay) PMID:37787768
- rpl803: rpl803delta (deletion, cell growth assay) PMID:37787768
- rpl901: rpl901delta (deletion, cell growth assay) PMID:37787768
- rpm1: rpm1delta (deletion, cell growth assay) PMID:37787768
- rpm2: rpm2delta (deletion, cell growth assay) PMID:37787768
- rpp101 (ribosomal protein P1): rpp101delta (deletion, cell growth assay) PMID:37787768
- rpp102: rpp102delta (deletion, cell growth assay) PMID:37787768
- rpp103: rpp103delta (deletion, cell growth assay) PMID:37787768
- rpp202: rpp202delta (deletion, cell growth assay) PMID:37787768
- rpp203: rpp203delta (deletion, cell growth assay) PMID:37787768
- rps001: rps001delta (deletion, cell growth assay) PMID:37787768
- rps002: rps002delta (deletion, cell growth assay) PMID:37787768
- rps1002: rps1002delta (deletion, cell growth assay) PMID:37787768
- rps101: rps101delta (deletion, cell growth assay) PMID:37787768
- rps1101: rps1101delta (deletion, cell growth assay) PMID:37787768
- rps1102: rps1102delta (deletion, cell growth assay) PMID:37787768
- rps1201: rps1201delta (deletion, cell growth assay) PMID:37787768
- rps1401 (40S ribosomal protein uS11): rps1401delta (deletion, cell growth assay) PMID:37787768
- rps1402: rps1402delta (deletion, cell growth assay) PMID:37787768
- rps1501: rps1501delta (deletion, cell growth assay) PMID:37787768
- rps1502: rps1502delta (deletion, cell growth assay) PMID:37787768
- rps1701: rps1701delta (deletion, cell growth assay) PMID:37787768
- rps1702: rps1702delta (deletion, cell growth assay) PMID:37787768
- rps1902 (40S ribosomal protein eS19): rps1902delta (deletion, cell growth assay) PMID:37787768
- rps2201: rps2201delta (deletion, cell growth assay) PMID:37787768
- rps23: rps23delta (deletion, cell growth assay) PMID:37787768
- rps2601: rps2601delta (deletion, cell growth assay) PMID:37787768
- rps2801: rps2801delta (deletion, cell growth assay) PMID:37787768
- rps2802: rps2802delta (deletion, cell growth assay) PMID:37787768
- rps3001: rps3001delta (deletion, cell growth assay) PMID:37787768
- rps3002 (40S ribosomal protein eS30): rps3002delta (deletion, cell growth assay) PMID:37787768
- rps402: rps402delta (deletion, cell growth assay) PMID:37787768
- rps403: rps403delta (deletion, cell growth assay) PMID:37787768
- rps502: rps502delta (deletion, cell growth assay) PMID:37787768
- rps602: rps602delta (deletion, cell growth assay) PMID:37787768
- rqc2: rqc2delta (deletion, cell growth assay) PMID:37787768
- rqh1: rqh1delta (deletion, cell growth assay) PMID:37787768
- rqt3: rqt3delta (deletion, cell growth assay) PMID:37787768
- rrf1: rrf1delta (deletion, cell viability assay) PMID:34984977
- rrp17: rrp17delta (deletion, cell growth assay) PMID:37787768
- rrp2: rrp2delta (deletion, cell growth assay) PMID:37787768
- rsa1: rsa1delta (deletion, cell growth assay) PMID:37787768
- rsa3: rsa3delta (deletion, cell growth assay) PMID:37787768
- rsc1: rsc1delta (deletion, cell growth assay) PMID:37787768
- rsv1: rsv1delta (deletion, cell growth assay) PMID:37787768
- rsv2: rsv2delta (deletion, cell growth assay) PMID:37787768
- rtc3 (SBDS family protein Rtc3): rtc3delta (deletion, cell growth assay) PMID:37787768
- rtt106: rtt106delta (deletion, cell growth assay) PMID:37787768
- rtt109: rtt109delta (deletion, cell growth assay) PMID:37787768
- rud3: rud3delta (deletion, cell growth assay) PMID:37787768
- rxt2: rxt2delta (deletion, cell growth assay) PMID:37787768
- ryh1: ryh1delta (deletion, cell growth assay) PMID:37787768
- saf4: saf4delta (deletion, cell growth assay) PMID:37787768
- saf5: saf5delta (deletion, cell growth assay) PMID:37787768
- sal3: sal3delta (deletion, cell growth assay) PMID:37787768
- sap14: sap14delta (deletion, cell growth assay) PMID:37787768
- sbh1: sbh1delta (deletion, cell growth assay) PMID:37787768
- sce3: sce3delta (deletion, cell viability assay) PMID:34984977
- sck1 (serine/threonine protein kinase S6K family Sck1): sck1delta (deletion, cell growth assay) PMID:34984977

Phenotype: sensitive to vanadate
A phenotype observed in the vegetative growth phase of the life cycle in which cells show increased sensitivity to vanadate ions (VO4(3-)). Cells stop growing (and may die) at a concentration of vanadate ions that allows wild type cells to grow.
Identifier: FYPO:0003656
Synonyms: hypersensitive to vanadate; sensitive to vanadate during vegetative growth; sensitive to vanadate ions; sensitive to vanadate(3-)
Parent terms: is a increased sensitivity to chemical during vegetative growth
